# Progenitor cell, Lung

Organism: Homo sapiens
Source: CellMarker 2.0
Tissue: Lung
Condition: normal

Marker genes (2):
- SSEA4: experiment (PMID 33822772)
- SUSD2 (sushi domain containing 2): experiment (PMID 35058936)

Cell Ontology: CL:0011026
Papers: A CD44/Brg1 nuclear complex confers mesenchymal progenitor cells with enhanced fibrogenicity in idiopathic pulmonary fibrosis. JCI insight 2021 (PMID 33822772) | Immunoprofiling Reveals Novel Mast Cell Receptors and the Continuous Nature of Human Lung Mast Cell Heterogeneity. Frontiers in immunology 2022 (PMID 35058936)
